Organism: Homo sapiens
Source: Gene Ontology annotations
Aspect: biological process
Evidence codes: IDA direct assay; IEA electronic annotation; ISS sequence or structural similarity

Genes annotated directly (2):
- RAC1 (Rac family small GTPase 1): involved in, IDA PMID:16982892
- TLR4 (toll like receptor 4): involved in, ISS; IEA

Complexes and other annotated entities (1):
- hsa-miR-155-5p: involved in, IDA (occurs in dendritic cell; part of response to lipopolysaccharide) PMID:19193853

GO term: negative regulation of interleukin-23 production
Any process that stops, prevents, or reduces the frequency, rate, or extent of interleukin-23 production.
Identifier: GO:0032707
Synonyms: down regulation of interleukin-23 production; down-regulation of interleukin-23 production; downregulation of interleukin-23 production; negative regulation of IL-23 production
Parent terms: is a negative regulation of cytokine production; is a regulation of interleukin-23 production
Regulates: negatively regulates interleukin-23 production
